Organism: Homo sapiens
Source: Gene Ontology annotations
Aspect: biological process
Evidence codes: IBA biological aspect of ancestor; IDA direct assay; IEA electronic annotation; IMP mutant phenotype

Genes annotated directly (1):
- SLC5A6 (solute carrier family 5 member 6): involved in, IDA PMID:10329687; IMP (has target start location external side of plasma membrane; has target end location cytoplasmic side of plasma membrane; part of transport across blood-brain barrier) PMID:25809983; IMP PMID:25809983; IBA; 1 more

GO term: pantothenate transmembrane transport
The process in which pantothenate is transported across a membrane. Pantothenate is the anion of pantothenic acid, the amide of beta-alanine and pantoic acid; it is a B complex vitamin that is a constituent of coenzyme A and is distributed ubiquitously in foods.
Identifier: GO:0015887
Synonyms: pantothenate membrane transport; pantothenate transport; vitamin B5 transport
Parent terms: is a monocarboxylic acid transport; is a vitamin transmembrane transport; is a modified amino acid transport; is a carboxylic acid transmembrane transport
